Organism: Homo sapiens
Source: Enrichr library Rare Diseases AutoRIF Gene Lists
Set type: genes associated with a disease
Resource: https://amp.pharm.mssm.edu/geneshot/

Genes (109):
ABCB7, ABO, ABR, ACE, AFP, AGTR1, ANG, APBA1, APOB, APTX, ARC, ATM, ATP5F1B, ATXN1, ATXN3, ATXN7, BAX, BDNF, C2, C3, C5, C6, CA2, CACNA1A, CASP3,
CD68, CLPP, COIL, CTCF, DMPK, DNM1, DPT, EPO, EPOR, ERG, FAS, FEN1, FES, FH, FMR1, FTMT, FXN, GAA, GFAP, GLRX5, GPAA1, GPT, GPX1, HAMP, HBA1,
HDAC1, HDAC3, HEBP1, HFE, HMOX1, HP, HTT, IDE, ISCU, KEAP1, KY, LCAT, MAL, MALL, MARCO, MFN2, MLH1, MSH2, MSH3, MSH6, MTOR, MYC, NFE2L2, NFS1, OPA1,
PANK2, PDK1, PGC, PIM1, PIP5K1B, PMS2, POLE, POLG, PPARGC1A, PRKN, PTGS2, RAN, RHO, RNF126, SACS, SCAI, SCD, SETX, SFN, SIRT3, SOD2, SP1, SPG7, SRC, SRF,
SRL, SYNE1, TAT, TFAM, TG, TRH, TTPA, TWNK, VIT

Gene set: Friedreich ataxia
